Relations of Homo sapiens EPOP in curated interaction databases, through Pathway Commons

EPOP interacts with AEBP2 (BioGRID) [PMID 24981860]; CCT8 (IntAct/BioGRID) [PMID 27705803]; CHD3 (IntAct/BioGRID) [PMID 27705803]; CUL3 (IntAct/BioGRID) [PMID 27705803]; DDX39A (BioGRID) [PMID 32393512]; EED (IntAct/BioGRID) [PMID 24981860, 26496610, 27705803]; ELOB (IntAct/BioGRID) [PMID 27705803, 31253590]; ELOC (IntAct/BioGRID) [PMID 27705803]; EZH1 (IntAct/BioGRID) [PMID 27705803, 33961781]; EZH2 (IntAct/BioGRID) [PMID 24981860, 26496610, 27634302, 27705803, 33961781]; H4C1 (BioGRID) [PMID 30804502]; H4C11 (BioGRID) [PMID 30804502]; H4C12 (BioGRID) [PMID 30804502]; H4C13 (BioGRID) [PMID 30804502]; H4C14 (BioGRID) [PMID 30804502]; H4C15 (BioGRID) [PMID 30804502]; H4C16 (BioGRID) [PMID 30804502]; H4C2 (BioGRID) [PMID 30804502]; H4C3 (BioGRID) [PMID 30804502]; H4C4 (BioGRID) [PMID 30804502]; H4C5 (BioGRID) [PMID 30804502]; H4C6 (BioGRID) [PMID 30804502]; H4C8 (BioGRID) [PMID 30804502]; H4C9 (BioGRID) [PMID 30804502]; HAT1 (IntAct/BioGRID) [PMID 27705803].
EPOP interacts with HDAC2 (IntAct/BioGRID) [PMID 27705803]; JARID2 (BioGRID) [PMID 24981860]; KLHL15 (IntAct/BioGRID) [PMID 27705803]; LCOR (BioGRID) [PMID 24981860]; MOV10 (BioGRID) [PMID 22658674]; MTF2 (IntAct/BioGRID) [PMID 24981860, 27705803]; NXF1 (BioGRID) [PMID 22658674]; PCBP1 (IntAct/BioGRID) [PMID 27705803]; PHF1 (IntAct/BioGRID) [PMID 24981860, 27705803, 33961781]; PHF19 (IntAct/BioGRID) [PMID 24981860, 27705803, 33961781]; RBBP4 (IntAct/BioGRID) [PMID 27705803]; RBBP7 (IntAct/BioGRID) [PMID 27705803, 33961781]; SUZ12 (IntAct/BioGRID) [PMID 27634302, 27705803, 28514442, 33961781]; TOP3B (BioGRID) [PMID 35748872]; TUBA1C (IntAct/BioGRID) [PMID 27705803].
EPOP is in a complex with EED (IntAct) [PMID 14681455, 33514705, 35800061]; EZH1 (IntAct) [PMID 14681455, 33514705, 35800061]; EZH2 (IntAct) [PMID 14681455, 33514705, 35800061]; MTF2 (IntAct) [PMID 14681455, 33514705, 35800061]; PHF1 (IntAct) [PMID 14681455, 33514705, 35800061]; PHF19 (IntAct) [PMID 14681455, 33514705, 35800061]; RBBP4 (IntAct) [PMID 14681455, 33514705, 35800061]; RBBP7 (IntAct) [PMID 14681455, 33514705, 35800061]; SUZ12 (IntAct) [PMID 14681455, 33514705, 35800061].